Disease: secondary hyperparathyroidism
Species: Xenopus tropicalis
Database: Alliance of Genome Resources disease annotations
Description: Abnormally elevated PARATHYROID HORMONE secretion as a response to HYPOCALCEMIA. It is caused by chronic KIDNEY FAILURE or other abnormalities in the controls of bone and mineral metabolism, leading to various BONE DISEASES, such as RENAL OSTEODYSTROPHY.
Identifier: DOID:12466
Synonyms: secondary hyperparathyroidisms
Parent terms: is a hyperparathyroidism
Child terms with annotated genes: secondary hyperparathyroidism of renal origin (1); renal osteodystrophy (1)
Evidence codes: IEA electronic annotation

Associated genes (9):
- kl (klotho): marker via orthology, IEA based on Kl (Rno)
- pin1 (peptidylprolyl cis/trans isomerase, NIMA-interacting 1): implicated via orthology, IEA based on Pin1 (Rno)
- eng (endoglin): marker via orthology, IEA based on ENG (Hsa)
- ptgs2 (prostaglandin-endoperoxide synthase 2): implicated via orthology, IEA based on Ptgs2 (Rno) | marker via orthology, IEA based on PTGS2 (Hsa)
- tnfrsf11b (tumor necrosis factor receptor superfamily member 11b): marker via orthology, IEA based on TNFRSF11B (Hsa)
- casr (calcium-sensing receptor): implicated via orthology, IEA based on CASR (Hsa) | marker via orthology, IEA based on CASR (Hsa)
- LOC116408818 (parathyroid hormone 4-like): implicated via orthology, IEA based on PTH (Hsa), Pth (Rno)
- vdr (vitamin D receptor): marker via orthology, IEA based on Vdr (Rno)
- abcg2 (ATP binding cassette subfamily G member 2 (Junior blood group)): marker via orthology, IEA based on Abcg2 (Rno)

Further genes annotated to more specific terms (1):
ptger2
